Joubert syndrome 5
Homo sapiens, Alliance of Genome Resources disease annotations

A Joubert syndrome that has material basis in mutation in the CEP290 gene on chromosome 12q21.

Identifier: DOID:0111000
Synonyms: JBTS5
Parent terms: is a Joubert syndrome; is a ocular motility disease; is a kidney disease; is a Muscle Hypotonia
Evidence codes: IAGP association of genotype and phenotype; IEA electronic annotation

Associated genes (1):
- CEP290 (centrosomal protein 290): implicated, IAGP PMID:17617513; IAGP PMID:17409309; IAGP; 2 more | implicated via orthology, IEA based on Cep290 (Mmu)
